stress granule assembly
Homo sapiens, Harmonizome dataset GO Biological Process Annotations 2015

The aggregation, arrangement and bonding together of proteins and RNA molecules to form a stress granule. (Gene Ontology, GO_0034063)

Link: http://amigo.geneontology.org/amigo/term/GO:0034063
Set type: biological process

Genes (9):
ATXN2 ATXN2L BICD1 CIRBP DDX3X DYNC1H1 GRB7 OGFOD1 PUM2
